protein serine/threonine kinase inhibitor activity
Danio rerio, Gene Ontology annotations

Binds to and stops, prevents or reduces the activity of a protein serine/threonine kinase.

Identifier: GO:0030291
Parent terms: is a protein kinase inhibitor activity
Child terms with annotated genes: cyclin-dependent protein serine/threonine kinase inhibitor activity (5); cAMP-dependent protein kinase inhibitor activity (6); calcium-dependent protein kinase inhibitor activity (2)
Aspect: molecular function
Evidence codes: IBA biological aspect of ancestor; IEA electronic annotation; ISS sequence or structural similarity

Genes annotated directly (6):
- deptor (DEP domain containing MTOR interacting protein): enables, IBA
- inka1a (inka box actin regulator 1a): enables, IEA; ISS; IBA
- inka1b (inka box actin regulator 1b): enables, IEA; ISS; IBA
- inka2 (inka box actin regulator 2): enables, IEA; IBA
- prex2 (phosphatidylinositol-3,4,5-trisphosphate-dependent Rac exchange factor 2): enables, IBA
- si:dkeyp-97e7.9 (si:dkeyp-97e7.9): enables, IBA

Further genes annotated to more specific terms (13):
camk2n1a camk2n1b cdkn1a cdkn1ba cdkn1cb cdkn2 hexim1 pkia pkib pkig prkar1aa prkar2aa prkar2b
